# placental

Organism: Homo sapiens
Source: Harmonizome dataset GeneRIF Biological Term Annotations
Set type: biological term
Association: gene-biological term associations from literature-supported statements describing functions of genes
Measurement: association by literature curation

Genes (490):
ABCA1, ABCB1, ABCB5, ABCC1, ABCG1, ABCG2, ACAD9, ACE, ACSL3, ACTA2, ACVR2A, ADAM12, ADAM17, ADIPOQ, ADIPOR1, ADIPOR2, ADM, ADM2, ADRA2B, AFP, AGT, AGTR1, AGTR2, AHCY, AHSP,
AIRE, AK1, ALOX5, ALPL, ALPP, AMBP, ANG, ANGPT1, ANGPT2, APC, APOH, AQP9, AR, ARG2, ARHGDIB, ATP1B1, ATP2B3, ATP7A, ATP7B, BAX, BCL2, BDNF, BHMT, BMP2, BOK,
BTC, C1QA, C3, C4B, C5AR1, CALR, CASP14, CASP3, CASP8, CAV1, CCL2, CCN1, CCN2, CCN3, CD163, CD55, CD59, CDH1, CDH11, CDKN1B, CDKN1C, CEACAM1, CEBPB, CFD, CGA,
CGB1, CGB2, CGB3, CHRNA7, CLDN1, CLDN4, CLEC4M, CLIC3, CNR2, COL7A1, COMMD1, COMT, CP, CPT2, CRH, CRHR1, CRHR2, CRIPTO, CRYAB, CSF1, CSH1, CSH2, CSTB, CTH, CTNNAL1,
CTNNB1, CTSA, CUBN, CX3CL1, CX3CR1, CXCL12, CXCL8, CXCL9, CXCR4, CYP11A1, CYP11B2, CYP19A1, CYP1A1, CYP24A1, CYP27B1, CYP2E1, DAG1, DCD, DDAH1, DDAH2, DEFB103B, DIO2, DIO3, DKK1, DLK1,
DLX3, DNM2, DYSF, EDN1, EDNRA, EFNB2, EGF, EGFR, EGR1, EIF4E, ENDOU, ENG, ENHO, ENPP2, ENTPD1, EPAS1, EPHA2, EPHB4, EPO, ERAP1, ERBB4, ERVFRD-1, ERVV-1, ERVW-1, ESR1,
ESX1, F3, F5, FAS, FASLG, FBLN5, FBXW2, FCGR2A, FCGR2B, FCGRT, FGF10, FGF2, FGF21, FLOT1, FLOT2, FLT1, FLT4, FLVCR1, FOLR2, FOXO4, FOXP2, FOXP3, FST, FSTL3, FTL,
FUT9, GCK, GCM1, GDF15, GH1, GH2, GHR, GHRL, GIPC1, GKN1, GNA12, GNAS, GNRH1, GPC3, GRB10, GRN, GSK3B, GSTM1, GSTP1, GSTT1, HEPH, HFE, HGF, HIF1A, HLA-F,
HLA-G, HLX, HMGA1, HMOX1, HOPX, HOXA13, HSD11B1, HSD11B2, HSD3B1, HSP90AA1, HSPA1A, HSPA4, HSPA6, HSPB1, HSPB2, HSPE1, HTR2A, HTRA1, HTRA3, ICAM1, IDO1, IFNG, IFNGR2, IGF1, IGF1R,
IGF2, IGF2BP3, IGF2R, IGFBP1, IGFBP3, IGFBP5, IL10, IL11, IL1B, IL1RN, IL4, IL6, INHA, INHBA, INHBB, INHBC, INS, INSR, ITGA5, ITGB1, JAK2, KCNN3, KCNS3, KDR, KIF17,
KIFC1, KISS1, KISS1R, KIT, KITLG, KLF6, KLRK1, KMO, KNG1, LCN2, LDLR, LEP, LEPQTL1, LEPR, LGALS1, LGALS13, LHCGR, LIF, LILRB1, LILRB2, LIPG, LNPEP, LPL, LRP1, LRP2,
LTBR, MAP1LC3A, MAPK1, MAPK14, MAPK3, MAPK8, MAPK9, MASP2, MBL2, MCAM, MCL1, MET, MICA, MICB, MIF, MIR126, MIR145, MIR146A, MIR16-1, MIR182, MIR195, MIR210, MIR377, MIR512-1, MIRLET7A1,
MKI67, MMP1, MMP14, MMP2, MMP26, MMP3, MMP9, MS4A1, MSTN, MT2A, MT3, MTHFR, MTNR1A, MTOR, MTRR, MUC1, MUC16, MYD88, NAMPT, NCAM1, NFE2L3, NFKB1, NOD1, NOD2, NOS2,
NOS3, NR1H2, NR1H3, NR3C1, NR5A1, NR6A1, NTN1, NTRK2, OGT, OLFML3, PAEP, PAPPA, PAPPA2, PCDH12, PCNA, PEG10, PEPD, PGF, PGR, PHLDA2, PLAT, PLIN2, PLIN3, PLS3, POU2F3,
PPARA, PPARD, PPARG, PPP3R1, PRDX3, PRDX4, PRKACA, PRL, PRLR, PRNP, PROC, PROK1, PROZ, PTGS1, PTGS2, PTHLH, PTPN11, PTPRC, RACK1, RARA, RARRES2, RASSF1, RBL1, RBL2, RETN,
RLN2, RNASE2, RNASEK, RNH1, RORA, RRBP1, RXRA, S100A8, SDC1, SEMA4D, SEPSECS, SERPINB5, SERPINE1, SFRP4, SGCE, SHBG, SHMT1, SIGLEC6, SIRT1, SLC11A2, SLC13A4, SLC16A2, SLC19A1, SLC1A5, SLC22A1,
SLC22A2, SLC22A3, SLC22A5, SLC22A9, SLC23A2, SLC2A1, SLC2A12, SLC2A3, SLC2A4, SLC2A9, SLC31A1, SLC38A1, SLC38A2, SLC38A4, SLC3A2, SLC40A1, SLC5A5, SLC9A1, SLCO2B1, SOCS1, SOCS3, SOD1, SOD2, SOST, SP1,
SPP1, SPRY1, SPRY2, SPRY3, SRD5A1, SRD5A2, SREBF2, STAB1, STARD3, STAT3, STAT6, STOX1, STS, TAC3, TAL1, TBL1X, TBX15, TEK, TF, TFCP2L1, TFPI, TFRC, TGFB1, TGFB3, TGFBR3,
THBD, THBS1, TIMP1, TIMP2, TIMP3, TLR2, TLR3, TLR4, TLR9, TNF, TNFRSF1A, TNFRSF1B, TNFSF10, TNFSF13, TNFSF13B, TNFSF14, TOLLIP, TP53, TPT1, TRPV5, TRPV6, TTR, TWIST1, TYR, UBE2I,
UBP1, UCN2, UCN3, UCP2, USH1C, UTS2R, VASP, VCAM1, VEGFA, VTN, WFS1, WNT2, WWTR1, YBX2, ZEB1
